Set: 18787207-Table1
Species: Homo sapiens
Database: Harmonizome dataset GeneSigDB Published Gene Signatures
Study: PMID:18787207
Link: http://genesigdb.org/genesigdb/signaturedetail.jsp?signatureId=18787207-Table1
Set type: PubMedID
Association: gene-PubMedID associations by PubMedID of publication reporting gene signature
Measurement: association by data aggregation

Genes (77):
- TAX1BP1 (Tax1 binding protein 1)
- IKBKG (inhibitor of nuclear factor kappa B kinase regulatory subunit gamma)
- TBX2 (T-box transcription factor 2)
- NOTCH2 (notch receptor 2)
- EYA2 (EYA transcriptional coactivator and phosphatase 2)
- SCN4A (sodium voltage-gated channel alpha subunit 4)
- BOC (BOC cell adhesion associated, oncogene regulated)
- TCN2 (transcobalamin 2)
- LFNG (LFNG O-fucosylpeptide 3-beta-N-acetylglucosaminyltransferase)
- GATA6 (GATA binding protein 6)
- NUMB (NUMB endocytic adaptor protein)
- PDGFB (platelet derived growth factor subunit B)
- CHUK (component of inhibitor of nuclear factor kappa B kinase complex)
- HIPK3 (homeodomain interacting protein kinase 3)
- NOG (noggin)
- HSPA1A (heat shock protein family A (Hsp70) member 1A)
- EGF (epidermal growth factor)
- MYD88 (MYD88 innate immune signal transduction adaptor)
- ROCK2 (Rho associated coiled-coil containing protein kinase 2)
- APP (amyloid beta precursor protein)
- ECPAS (Ecm29 proteasome adaptor and scaffold)
- TRAF6 (TNF receptor associated factor 6)
- PAX3 (paired box 3)
- TRIB3 (tribbles pseudokinase 3)
- HIC1 (HIC ZBTB transcriptional repressor 1)
- HOXD10 (homeobox D10)
- GSC (goosecoid homeobox)
- CD151 (CD151 molecule (Raph blood group))
- SMURF1 (SMAD specific E3 ubiquitin protein ligase 1)
- SMAD1 (SMAD family member 1)
- PGF (placental growth factor)
- CRKL (CRK like proto-oncogene, adaptor protein)
- MALT1 (MALT1 paracaspase)
- RXRA (retinoid X receptor alpha)
- ROCK1 (Rho associated coiled-coil containing protein kinase 1)
- ARC (activity regulated cytoskeleton associated protein)
- FGFR1 (fibroblast growth factor receptor 1)
- DIO3 (iodothyronine deiodinase 3)
- BMPR2 (bone morphogenetic protein receptor type 2)
- GATA4 (GATA binding protein 4)
- IL1R1 (interleukin 1 receptor type 1)
- CDA (cytidine deaminase)
- ID1 (inhibitor of DNA binding 1)
- IFI16 (interferon gamma inducible protein 16)
- ARNT (aryl hydrocarbon receptor nuclear translocator)
- COL2A1 (collagen type II alpha 1 chain)
- BTG2 (BTG anti-proliferation factor 2)
- PTCH1 (patched 1)
- SOS2 (SOS Ras/Rho guanine nucleotide exchange factor 2)
- IRAK1BP1 (interleukin 1 receptor associated kinase 1 binding protein 1)
- INS (insulin)
- SMAD5 (SMAD family member 5)
- ASCL2 (achaete-scute family bHLH transcription factor 2)
- MESP2 (mesoderm posterior bHLH transcription factor 2)
- PLEC (plectin)
- HSPB2 (heat shock protein family B (small) member 2)
- FLT1 (fms related receptor tyrosine kinase 1)
- CAPN1 (calpain 1)
- PAX2 (paired box 2)
- KDR (kinase insert domain receptor)
- NGFR (nerve growth factor receptor)
- DTX4 (deltex E3 ubiquitin ligase 4)
- TCF7L2 (transcription factor 7 like 2)
- GSK3B (glycogen synthase kinase 3 beta)
- DES (desmin)
- DMPK (DM1 protein kinase)
- DLL1 (delta like canonical Notch ligand 1)
- SDC3 (syndecan 3)
- FOXH1 (forkhead box H1)
- FOXO3 (forkhead box O3)
- LTBR (lymphotoxin beta receptor)
- PIAS3 (protein inhibitor of activated STAT 3)
- MSX1 (msh homeobox 1)
- OXT (oxytocin/neurophysin I prepropeptide)
- PTCH2 (patched 2)
- IRAK1 (interleukin 1 receptor associated kinase 1)
- VEGFA (vascular endothelial growth factor A)
